Organism: Homo sapiens
Source: miEAA, miRWalk GO mature

microRNAs (30):
- hsa-miR-200a-3p
- hsa-miR-221-3p
- hsa-miR-16-5p
- hsa-miR-335-5p
- hsa-miR-744-5p
- hsa-miR-215-5p
- hsa-miR-192-5p
- hsa-miR-23b-3p
- hsa-miR-155-5p
- hsa-miR-146a-5p
- hsa-miR-148b-3p
- hsa-miR-30a-5p
- hsa-miR-205-5p
- hsa-miR-18a-5p
- hsa-miR-193b-3p
- hsa-miR-331-3p
- hsa-miR-1226-3p
- hsa-miR-421
- hsa-miR-18a-3p
- hsa-miR-33a-5p
- hsa-miR-877-5p
- hsa-miR-34a-5p
- hsa-miR-296-3p
- hsa-miR-532-3p
- hsa-miR-214-3p
- hsa-miR-92a-3p
- hsa-miR-122-5p
- hsa-miR-92b-3p
- hsa-miR-146b-5p
- hsa-miR-124-3p

microRNA set: GO0045453 bone resorption
